Organism: Xenopus tropicalis
Source: Alliance of Genome Resources disease annotations
Evidence codes: IEA electronic annotation

Associated genes (1):
- irf9 (interferon regulatory factor 9): implicated via orthology, IEA based on IRF9 (Hsa)

Disease: immunodeficiency 65
A primary immunodeficiency disease characterized by onset in early infancy of recurrent and severe viral infections, impaired cellular type I interferon response, and poor outcomes after vaccination with live attenuated vaccines that has material basis in homozygous or compound heterozygous mutation in the IRF9 gene on chromosome 14q12.
Identifier: DOID:0111978
Synonyms: IMD65; immunodeficiency 65, susceptibility to viral infections
Parent terms: is a autosomal recessive disease; is a primary immunodeficiency disease
